microRNA set: Porphyrin and chlorophyll metabolism
Species: Homo sapiens
Database: miEAA, miRPathDB KEGG mature

microRNAs (3):
- hsa-miR-376c-3p
- hsa-miR-4645-3p
- hsa-miR-6509-3p
